# Spasms, Infantile

Organism: Homo sapiens
Source: Harmonizome dataset CTD Gene-Disease Associations
Set type: disease
Association: gene-disease associations by manual literature curation
Measurement: association by literature curation

Genes (30):
- TSC2 (TSC complex subunit 2)
- CRH (corticotropin releasing hormone)
- UPB1 (beta-ureidopropionase 1)
- HSD17B4 (hydroxysteroid 17-beta dehydrogenase 4)
- POMC (proopiomelanocortin)
- TSC1 (TSC complex subunit 1)
- GNAI2 (G protein subunit alpha i2)
- DBP (D-box binding PAR bZIP transcription factor)
- RGS16 (regulator of G protein signaling 16)
- HLA-DQA1 (major histocompatibility complex, class II, DQ alpha 1)
- FGA (fibrinogen alpha chain)
- LYZ (lysozyme)
- FKBP5 (FKBP prolyl isomerase 5)
- CTSL (cathepsin L)
- MMD (monocyte to macrophage differentiation associated)
- GPX1 (glutathione peroxidase 1)
- OTC (ornithine transcarbamylase)
- SPON1 (spondin 1)
- NOCT (nocturnin)
- VDR (vitamin D receptor)
- CDKN1B (cyclin dependent kinase inhibitor 1B)
- SIK1 (salt inducible kinase 1)
- MMP13 (matrix metallopeptidase 13)
- ABCB1 (ATP binding cassette subfamily B member 1)
- RB1 (RB transcriptional corepressor 1)
- CAV1 (caveolin 1)
- CA3 (carbonic anhydrase 3)
- CP (ceruloplasmin)
- IRGM (immunity related GTPase M)
- PRKCA (protein kinase C alpha)

Link: http://ctdbase.org/detail.go?type=disease&acc=MESH:D013036
